Gene set: connective tissue development (GO:0061448)
Species: Danio rerio
Database: FishEnrichr library GO Biological Process 2018
Set type: genes annotated to a Gene Ontology biological process

Genes (51):
acvr2aa, acvr2ba, aldh7a1, arid5b, barx1, ccn6, chd7, cnbpa, ctsk, dlx3b, dnmt1, edn1, ednraa, ednrab, egf, faf1, fgf3, fgf8a, fgfrl1a, fgfrl1b, fmr1, foxd3, foxl1, furina, furinb,
gh1, gnptab, grem2b, htt, inka1a, kif5ba, kif5bb, lpar1, matn1, nr5a2, nsd2, pappa2, polr1c, polr1d, runx2b, scfd1, sec23a, sec23b, skia, skib, sox6, sox9a, sox9b, thbs4b, unc45a,
uxs1
